Organism: Homo sapiens
Source: GeneSigDB
Tissue: Leukemia
Study organism: Human
Platform: RT-PCR
Source paper: PMID 18668134, SuppTable71

Genes (12):
- EZH2 (enhancer of zeste 2 polycomb repressive complex 2 subunit)
- HOXA10 (homeobox A10)
- HOXA2 (homeobox A2)
- HOXA3 (homeobox A3)
- HOXA4 (homeobox A4)
- HOXA5 (homeobox A5)
- HOXA7 (homeobox A7)
- HOXA9 (homeobox A9)
- HOXC10 (homeobox C10)
- HOXD8 (homeobox D8)
- MEIS1 (Meis homeobox 1)
- PBX2 (PBX homeobox 2)

Signature: Leukemia_Andreeff08_12genes
Supplementary Table 7  Genes associated with response to treatment.
